Organism: Mus musculus
Source: Enrichr library CellMarker 2024
Set type: marker genes of a cell type
Resource: http://bio-bigdata.hrbmu.edu.cn/CellMarker/

Genes (9):
Ccbe1 Cdh13 Chrm2 Cntn5 Cux2 Grm1 Kcnh5 Mdga1 Trpc6

Gene set: Upper Layer 3 Cell Primary Visual Cortex Mouse
